# ESR1-20056654-MCF-7-HUMAN-BREASTCANCER

Organism: Homo sapiens
Source: Harmonizome dataset ChEA Transcription Factor Targets 2022
Set type: transcription factor
Association: target gene-transcription factor associations from low-throughput or high-throughput transcription factor functional studies
Measurement: association by data aggregation

Genes (826):
TP53I3 MANEAL NCCRP1 TMPRSS4 NKD2 KDM4B IFT122 KCNJ1 IL24 CAMK2G GUCA2B CYC1 SEPTIN9 NKPD1 NANS PGLYRP2 CREG2 ATG13 MS4A15 TBC1D22A ARFGEF1 TSNARE1 PHF10 OPN3 LRRN2
RGS11 GNAQ CCL16 FAAP100 PLA2G10 ETFBKMT CLUH NCKAP5L UGT2B15 MAP3K8 SNX33 AGO2 NIM1K YPEL2 OAZ3 B3GNT1 H3C14 SLC25A45 FXR1 ROBO3 COLEC12 PKD2L2 ARHGEF19 RHBDD1 KCTD11
CNOT12 POU5F1 PHF1 APOA1 CD36 NIPSNAP2 STRN PLXND1 TUBB2B JAZF1 RASSF10 INSM1 KAT6B CYP1A1 RAD23B COMTD1 ENTPD5 DENND2D CABLES2 SIN3B PLA2G15 BCAS4 HSPA4 CACNG1 CYB561
CRPPA PDLIM2 VEPH1 EBAG9 MCCC2 SERPINB8 ZNF436 SMG7 CYP4F11 CARMIL3 ABCC11 RTKN KCNH2 FLYWCH1 NR0B2 DPEP2 WDR17 PAXX RPS6KB1 RETREG1 PFDN4 ISG20 SLC6A17 ZNF136 POU3F2
MUC1 BCR NT5DC3 B3GALT5 CLNK CACNA1D IER5L FAT1 CHPT1 UPK3A BOLA3 DLG5 ABCA1 RPRM TAX1BP1 BICDL2 KIF21A CD22 LRG1 PI4KA PDCD6IP TRIM37 NIT1 CPM SLC22A5
ZNRF1 BMP7 PKIB ATXN7 F13A1 MTERF2 CFAP206 NDUFS4 ALDH3B1 NR2F6 CCL14 WWP1 ECI1 ARID5B TBCA AGR3 ZNF552 EXT2 PPM1D PSMD6 EHBP1L1 ZNF462 TBC1D3C DNAJC5B SNX13
ZNF92 KAZN COX5A BMPR1B GAS6 FOXK1 TBKBP1 FRMD1 RAB37 RHOD SAMD12 UNC5A LAMC1 RHOG BDKRB1 ARID4A OGFRL1 HSPB8 CAPN8 MLF2 C1QTNF6 ITIH4 CIB3 LRRC58 TMEM205
ZNF485 ADAM8 ITGB2 GALNT7 LLGL2 RAB26 DOK7 DENND3 POU6F1 NFKBIA RGS8 GAPDH PIP5KL1 ZNF529 SLC6A6 ERG UBTF VWA3B TPM3 ACIN1 FOXA1 CALHM4 ARRB1 SLC11A2 SRGAP1
CLN8 CABYR CHD9 DTNB BRSK2 FOXC1 CPN2 PTPN9 TPSAB1 KIF2A KATNAL2 ZFYVE28 NBPF9 PTPN2 TSTD1 STARD10 PTGES ERICH6 WIPF1 PSMA3 ZMYND8 CAPZA2 SERPINA5 POLR2M KPNA2
CGREF1 LONRF2 LRSAM1 EDEM1 CDCA7 LATS1 ARF3 SEMA4G PHOX2A CYTH1 CCR3 GDPD1 SEMA3B VPS26C PREX1 DAPK2 NECTIN2 AMZ1 CLDN4 BRI3BP SLC45A4 MAN2C1 PTPA ZBTB48 OSBPL9
SLC25A25 NR4A3 ZNF385A ARSG YBX2 DPEP3 MARCHF10 GCH1 PAX9 MAP2K7 SEC14L2 NOTUM SLC29A1 FOXN3 ME3 TDRKH FBP1 SKIL TAS1R3 ARHGEF10L TFF1 FAM178B FREM2 PRDX6 SLC25A24
TH UMODL1 PLIN5 VEGFA CASP7 OXA1L RRAS USP32 QSOX1 NUCKS1 STMN1 NPW NBL1 VASN SLC25A19 MCF2L GRHL1 STMN3 PKP3 SEH1L PRR15L MRPL36 LMBR1 P4HA2 ACKR2
PKD1L2 ZNF879 EHD1 KCTD3 DMPK PADI3 CRKL LRRC43 BRD3 CENPB KSR1 RNFT1 MZT2A ESRP2 HAAO SACK1B HTR3B SNX10 UBALD1 RCOR3 PPP4C DCHS2 ZFAT TLE3 SFMBT2
NDRG2 LDB1 ZNF217 MINDY1 NDRG4 CASKIN2 LYPD6B ABAT SLCO4A1 CASTOR1 PITPNM2 ZC2HC1C MYLK MRAP CDC50B CAMK2B SEC62 HLA-C AKAP1 NDUFS6 CADPS FAAH MITF SLC9A8 SPPL2A
SH3YL1 PLEKHG6 ATP1B1 TBC1D1 CLPSL1 PALM2AKAP2 USP6 SGO1 CCDC85C MED22 TRIT1 TEAD1 NAB2 TECPR1 NELL1 TPBG AOPEP LETMD1 MAP6D1 ZBTB37 ATP8B2 PPM1M MYB CACNA1H FBXL3
CLASP2 TJP3 NECAB3 CCDC40 WNT16 NEURL1B VMP1 MSMB ZNF486 CCDC159 CSRP2 LPAR1 GAPVD1 GPR137 VWA2 ADIRF CDK18 CLU ST3GAL1 TBX2 PYGL GNG13 SLC16A3 CLDN9 MEF2A
CYP26A1 AGAP4 H3-3A WDR35 DBR1 DSCAML1 KIAA0513 PUM2 SNAI1 KLF9 RNF14 ANK3 HPN USP3 MBD6 MT1A DMXL1 TPD52L2 TOP1MT KLF10 RGS3 HOMER2 KRT8 CASZ1 TMEM120A
ARHGEF26 TMPRSS13 RASSF5 FAHD1 LZTS2 PDLIM3 DMRT2 RSBN1 ARFGEF2 CLK4 C5AR2 RALGPS2 ATG16L2 ERRFI1 BMP4 DTX2 AKAP5 AHCYL1 ASB2 FUT4 URB1 GIPR ZNF358 NINJ1 NCOA3
TNS1 MAB21L4 CDK17 SMYD1 TFAP2C PRR5-ARHGAP8 GGCT ICOSLG SPATA2 FRMD5 SLC27A2 FOXP1 PROP1 GATA6 SLC44A1 BATF UGT2B17 PPP1R10 CYP2R1 PPP2R2C GAA TUBA1A RCL1 SERBP1 LYRM1
MGP SLC19A2 CRYBB2 GREB1 FOXN1 TTC39A NRIP1 DYRK2 ZNF44 TIAM1 SHTN1 NBN OR5AP2 ZNF484 MAPKAP1 CEP135 SERINC2 SLC37A3 CYP1B1 SSTR2 PLA2G6 GUCA2A SLC25A36 PKM DCLK2
LRRC71 ZBTB46 TMPRSS11F DDHD1 GSTO1 FST NADSYN1 TIPARP DSP SDC1 ESRP1 DCBLD1 TPD52L1 CA12 MPST ASS1 RGS10 RALA EIF4B ARRDC1 JUND OSGIN1 FGFBP2 RHCG SERPINB9
PDZK1 ZNF703 KCNQ1 CDH26 CEP85 FAM86B1 PTGR1 SGK3 PAM GRAMD1A MYO6 MYOT LTBP1 ZNF346 MCRIP2 PADI4 CLK3 PSG8 CYP4F3 VIM SGCA POLR3E GCLM SIX2 SIGIRR
PPIH ADAMTS8 BAHCC1 BHLHE40 TBX6 ACP6 ZBTB45 TTC33 MPC1 KCND3 XXYLT1 RNF167 BACE1 TCIRG1 SLC17A9 LHX4 PADI1 ABCA3 CCDC88C FMN1 TEF GALK1 DNMBP OTOF MICOS10
ZNF799 GAPDHS DGKZ HR SULT2B1 RBM20 CCN5 BRINP2 ADGRD1 TBX4 NFIB HAGHL SLC34A3 NCOR2 PLAT PRDX1 SEC31A SLC25A42 SGK1 RTL10 AKNA SRD5A3 PTH1R UTP3 B4GALNT3
PCYT2 GAD2 USP31 SUCLA2 ZBTB5 KRT13 LDLRAD1 PLOD2 LCA5L ASCC3 SH3GLB2 TP53I11 NDUFS7 MINK1 PCYOX1 SLC46A2 HSPA1L GATD1 MVB12B NPR3 P2RY2 ANXA9 MLXIP ADARB1 PCBD2
SULT1A3 FAM13C ARHGEF16 AMOTL2 TUBD1 PLEKHH1 ITSN1 SKA1 ZBTB38 PLEC JPH4 MROH7 SETDB1 SLC9A2 PARD3 IL17RB S100P FIGNL2 PRSS33 NUDT14 PPM1J UBE2I SPTBN4 PDE4DIP KCNA7
SH2D3C SP100 RERG RAB40C RPS6KA2 HK1 ABCD4 UPF1 UNKL ALS2CL CNIH1 MBOAT1 ANKRD2 HIVEP1 KCNK1 POC1A ZNF212 NPLOC4 NPTX2 TJP2 RPS6KL1 CPPED1 CUEDC1 RBM25 RMND5A
HSH2D BCAS3 RASEF PERP MED12L ACSL3 TDRD9 ASPRV1 WDR77 CST6 CRAT MAGI3 COL18A1 NKAIN1 PLCG1 BCAS1 PML POLR2D BCL3 EDN1 SOCS5 TASOR2 CDHR3 SUGP1 SCNN1A
CDH18 WNT5B GPRIN2 SLC7A2 ABCC3 RGS16 PRSS22 STRADA ARRDC2 POGK DECR1 KLRC3 OVOL2 PRKAG2 PTPRE ERN1 SYBU MN1 RGL3 DHRS3 NAT8 FBXO34 E2F2 TNK2 PTMA
KRT73 PARD6B VCAN RCC1 NEFH UGCG ACSF2 EPS8 RTEL1 TBXA2R PRKACA RFNG KCNK6 NBPF1 NHERF1 KEAP1 ATP2C2 METRNL SLC12A4 ALDOA SPIRE2 RNF144A P2RX7 DENND5B WTAP
ANKRD12 NNT STXBP2 S100A10 ADAMTSL5 PDE4C INPP4B DSN1 ZMIZ1 MYOG BCAR1 PRSS27 SETD2 MAT1A AFF1 SLC1A5 ACSS1 MLPH TJP1 NDUFB9 TAOK3 ZNF669 KRT24 H2AC20 MYO9A
ADAM33 ECSIT ADAMTSL2 ACAD8 ZNF629 TWF2 DHCR7 KLRK1 SERPINA1 GTF3C1 ZNF341 SULT1A1 ZNF823 PRR35 ELP1 PHF13 MBD1 RAVER1 CAPN12 ZNF827 PFDN1 HNRNPH3 ZNF587 TRAPPC10 CBFA2T3
PPM1E DCLK1 SHCBP1L GPSM1 ACVR1C TPCN1 SCUBE2 SULF2 PTP4A2 SERPINA6 TBC1D3B SUPT5H SGPL1 FKBP4 ELF1 CERS6 IGIP PLSCR1 COX11 PCYT1A TES HOXC10 TCF7L1 RADIL ARNT2
CHI3L1

Study: PMID:20056654
